BONE MINERAL DENSITY (HIP)
Homo sapiens, Enrichr library GWAS Catalog 2025

Set type: genes mapped to variants associated with a trait
Resource: https://www.ebi.ac.uk/gwas

Genes (50):
TNFSF11, PTPN14, MEF2C, FOXL1, LDLRAD4, MAP3K7, FGF14, CEP135, CTNNB1, HSPA12A, CD44, WLS, RGS6, ENC1, ESR1, MAFB, TTN, SERBP1, KIF15, GADD45A, ATP5F1A, SOX6, MEPE, PIK3R1, NRXN3,
CD4, PRPF38B, SIPA1L1, TNFRSF11A, IGSF11, LRP4, SCHIP1, TGFB2, PTCH1, TNFRSF11B, FJX1, HDAC5, CCDC170, SOST, ZBTB40, DNAH11, EN1, ARHGAP1, DHODH, SLC35A1, PDHX, NRG1, HROB, CRHR1, ROR2
